# HP_ABNORMALITY_OF_THE_AUTONOMIC_NERVOUS_SYSTEM

Organism: Homo sapiens
Source: MSigDB 2026.2.Hs, Human Phenotype Ontology

Abnormality of the autonomic nervous system. An abnormality of the autonomic nervous system. [https://orcid.org/0000-0002-0736-9199]

Members (308):
AAAS, ABCD1, ACBD6, ACOX1, ACTG2, ADH1C, AHI1, ALK, APC2, ARL13B, ARL3, ARL6, ARMC9, ARSA, ARVCF, ARX, ASCL1, ATL1, ATL3, ATP1A2, ATP1A3, ATP7A, ATRX, ATXN2, ATXN3,
ATXN8OS, B2M, B9D1, B9D2, BBIP1, BBS1, BBS10, BBS12, BBS2, BBS4, BBS5, BBS7, BBS9, BCOR, BDNF, BRAT1, BRCA1, BRCA2, BRIP1, CACNA1A, CAV1, CBY1, CC2D2A, CCDC28B, CCT5,
CDON, CEP104, CEP120, CEP19, CEP290, CEP41, CFAP418, CHCHD2, CHRNA3, CISD2, COL1A1, COL5A1, COL5A2, COMT, COQ2, CPLANE1, CRELD1, CRIPTO, CSPP1, CTSA, CYB561, CYP11B2, DBH, DDX3X, DDX59,
DHCR7, DISP1, DLL1, DLST, DNAJC13, DNAJC6, DNMT3A, DST, ECE1, EDN3, EDNRB, EIF4G1, ELP1, EPAS1, ERBB2, ERBB3, ERCC4, FAAP100, FANCA, FANCB, FANCC, FANCD2, FANCE, FANCF, FANCG,
FANCI, FANCL, FANCM, FBXO7, FGF8, FGFR1, FH, FMR1, FOXF1, FOXH1, FXN, GABBR2, GAS1, GBA1, GBE1, GCK, GDNF, GFAP, GIGYF2, GLA, GLI2, GMPPA, GNB2, GP1BB, GSN,
HACE1, HEXB, HIRA, HTRA2, HYLS1, IFT172, IFT27, IFT74, IL12A, IL12RB1, INPP5E, IRF5, JMJD1C, KATNIP, KIAA0586, KIAA0753, KIF1B, KIFBP, KIT, KITLG, KRAS, L1CAM, LBX1, LEP, LEPR,
LGI1, LIFR, LIN28B, LMNB1, LMO1, LRRK2, LZTFL1, MAD2L2, MAPT, MAX, MBTPS2, MDGA2, MDH2, MECP2, MICAL1, MITF, MKKS, MKS1, MMEL1, MT-TL2, MT-TT, MYCN, MYO1H, NAA10, NF1,
NODAL, NPHP1, NR4A2, NRTN, NSD1, NTRK1, OFD1, PALB2, PARK7, PAX3, PDE6D, PGAP2, PGAP3, PHOX2B, PIBF1, PIGL, PIGN, PIGO, PIGV, PIGW, PIGY, PINK1, PLA2G6, PLCH1, PODXL,
POLR3A, POU2AF1, PPOX, PRKN, PRNP, PSAP, PTCH1, RAB3A, RAD21, RAD51, RAD51C, RELN, RET, RFC1, RFWD3, RHOBTB2, RMRP, RNU2-2, RPGRIP1L, RREB1, SAA1, SALL4, SCAPER, SCLT1, SCN11A,
SCN2A, SCN3A, SCN9A, SDCCAG8, SDHA, SDHAF2, SDHB, SDHC, SDHD, SEC24C, SEMA3C, SEMA3D, SETBP1, SF3B4, SH2B1, SHH, SIM1, SIX3, SLC18A2, SLC1A3, SLC25A11, SLC2A1, SLC6A2, SLC6A8, SLX4,
SMC1A, SMO, SNAI2, SNCA, SNCAIP, SOX10, SPG11, SPIB, SPTLC1, SPTLC2, SREBF1, STAG2, STIL, SUFU, SYNE1, SYNJ1, TBP, TBX1, TCF4, TCTN1, TCTN2, TCTN3, TGIF1, TM2D3, TMEM127,
TMEM138, TMEM216, TMEM218, TMEM231, TMEM237, TMEM67, TNFSF15, TNPO3, TOGARAM1, TRIM32, TSPYL1, TTC8, TTR, TUBA1A, TUBB3, TWNK, TXN2, TYR, UBE2T, UCHL1, UFD1, VHL, VPS11, VPS13A, VPS13C,
VPS35, WDPCP, WDR45, WFS1, XRCC2, ZEB2, ZIC2, ZNF423

Exact source: HP:0002270
